Organism: Sus scrofa
Source: miEAA, miRBase Seed family mature

microRNAs (1):
ssc-miR-9860-5p

microRNA set: UGCCCGA
